Relations of Homo sapiens PGC in curated interaction databases, through Pathway Commons

PGC interacts with ATP4A (BioGRID) [PMID 17255364]; CCNT1 (BioGRID) [PMID 18200011]; CDK9 (BioGRID) [PMID 18200011]; CNN3 (BIND) [PMID 2400778]; ESR1 (BioGRID) [PMID 15784253]; TEX101 (IntAct/BioGRID) [PMID 30097533]; VDAC3 (BIND) [PMID 9406551].